phytochelatin biosynthetic process
Candidozyma auris, Gene Ontology annotations

The chemical reactions and pathways resulting in the formation of phytochelatins, any of a group of peptides that bind metals (Cd, Zn, Cu, Pb, Hg) in thiolate coordination complexes. The structure is of the type (gamma-glutamyl-cysteinyl)n-glycine, where n is 2 to 11.

Identifier: GO:0046938
Synonyms: phytochelatin anabolism; phytochelatin biosynthesis; phytochelatin formation; phytochelatin synthesis
Parent terms: is a biosynthetic process; is a phytochelatin metabolic process
Aspect: biological process
Evidence codes: IEA electronic annotation

Genes annotated directly (1):
- B9J08_004998: acts upstream of or within, IEA
